Organism: Homo sapiens
Source: Harmonizome dataset Pathway Commons Protein-Protein Interactions
Set type: interacting protein
Association: protein-protein associations from low-throughput or high-throughput protein-protein interaction data
Measurement: association by data aggregation

Genes (11):
- VAC14 (VAC14 component of PIKFYVE complex)
- TXNDC9 (thioredoxin domain containing 9)
- LSM4 (LSM4 homolog, U6 small nuclear RNA and mRNA degradation associated)
- MIF4GD (MIF4G domain containing)
- CYLD (CYLD lysine 63 deubiquitinase)
- ZC3H15 (zinc finger CCCH-type containing 15)
- HMGN1 (high mobility group nucleosome binding domain 1)
- BUD23 (BUD23 rRNA methyltransferase and ribosome maturation factor)
- ZBTB8B (zinc finger and BTB domain containing 8B)
- UBC (ubiquitin C)
- IRF3 (interferon regulatory factor 3)

Gene list: PPIP5K1
diphosphoinositol pentakisphosphate kinase 1. This gene encodes a dual functional inositol kinase. The encoded enzyme converts inositol hexakisphosphate to diphosphoinositol pentakisphosphate and diphosphoinositol pentakisphosphate to bis-diphosphoinositol tetrakisphosphate. This protein may be important for intracellular signaling pathways. Alternate splicing results in multiple transcript variants. A pseudogene of this gene is found on chromosome 15.[provided by RefSeq, Jun 2010] (NCBI Entrez Gene Database, 9677)
Link: http://www.ncbi.nlm.nih.gov/gene/9677
